Organism: Homo sapiens
Source: Enrichr library DisGeNET
Set type: genes associated with a disease
Resource: https://www.disgenet.org

Genes (12):
- IL1A (interleukin 1 alpha)
- HLA-DQB1 (major histocompatibility complex, class II, DQ beta 1)
- SERPINH1 (serpin family H member 1)
- IFNG (interferon gamma)
- LAD1 (ladinin 1)
- TGFB1 (transforming growth factor beta 1)
- PTGER3 (prostaglandin E receptor 3)
- IL5 (interleukin 5)
- COL17A1 (collagen type XVII alpha 1 chain)
- IL4 (interleukin 4)
- IL1B (interleukin 1 beta)
- IL1RN (interleukin 1 receptor antagonist)

Gene set: Pemphigoid, Benign Mucous Membrane
